GO term: 3-hydroxyacyl-CoA dehydratase activity
Species: Sus scrofa
Database: Gene Ontology annotations
Description: Catalysis of the reaction: a 3-hydroxy-fatty acyl-CoA = a (2E)-enoyl-CoA + H2O.
Identifier: GO:0018812
Parent terms: is a enoyl-CoA hydratase activity
Child terms with annotated genes: (2E)-enoyl-CoA hydratase activity (5); (2E)-butenoyl-CoA hydratase activity (1)
Aspect: molecular function
Evidence codes: IBA biological aspect of ancestor; IEA electronic annotation; ISS sequence or structural similarity

Genes annotated directly (4):
- EHHADH (enoyl-CoA hydratase and 3-hydroxyacyl CoA dehydrogenase): enables, IEA
- HTD2 (hydroxyacyl-thioester dehydratase type 2): enables, IEA
- HADHA (hydroxyacyl-CoA dehydrogenase trifunctional multienzyme complex subunit alpha): enables, ISS; IEA
- HSD17B4 (hydroxysteroid 17-beta dehydrogenase 4): enables, IEA

Genes annotated directly: enables, IBA (4):
HACD1, HACD2, HACD3, HACD4

Further genes annotated to more specific terms (1):
CDYL
